Gene list: Benign Melanocytic Nevus
Species: Homo sapiens
Database: Harmonizome dataset DisGeNET Gene-Disease Associations
Link: https://www.disgenet.org/browser/0/1/0/C1456781
Set type: disease
Association: gene-disease associations curated from genetic association studies
Measurement: genetic association by data aggregation from genome-wide association and other genetic association studies

Genes (112):
ITGAX, CDKN1A, GJB2, CTNNB1, SUB1, TLR4, KIT, IRF4, BAD, LEF1, MC1R, HSPB3, MITF, MLANA, DMBT1, GADD45A, PKD1, PTEN, BIRC7, RHCE, IFNA13, HSPB1, EDN1, PAX4, LRP2,
TERT, SYNE1, COIL, NES, ERBB2, HRAS, ELAVL2, ARHGAP24, GALK1, NXT1, RAF1, PRAME, PAX3, SIRT6, XRCC3, PLA2G6, IFNA2, MYC, DNM1, IL1B, OCA2, NSDHL, CTNND1, PAX9, PPARG,
GPC3, CLPTM1L, BCL2, IFNA17, HSPB2, CARD8, ALCAM, MS4A1, IRF6, CLOCK, TP53, NLRP7, MCM3AP, IL18, PTCH1, NGFR, ETS1, NOS2, SASS6, RAG2, GNAQ, MTAP, CDKN2B, FGFR3, PCNA,
CDKN2A, TYR, PARP1, POT1, RECK, RTL1, AMN, NQO1, HTRA1, RBX1, CITED1, PTAFR, BRAF, IL10, KRT20, NID1, CD163, FGF2, TP73, KHDC3L, BCAR1, HSDL1, IL23A, CDK4, HPSE,
KITLG, MT1A, BAP1, IFNA1, HCCS, NRAS, CSE1L, ERVW-1, MRPL28, RIT1, CDK6, DDIT3
